Gene list: HP_THICK_UPPER_LIP_VERMILION
Species: Homo sapiens
Database: MSigDB 2026.2.Hs, Human Phenotype Ontology
Description: Thick upper lip vermilion. Height of the vermilion of the upper lip in the midline more than 2 SD above the mean. Alternatively, an apparently increased height of the vermilion of the upper lip in the frontal view (subjective). [PMID:19125428]
Exact source: HP:0000215

Members (31):
ABCC9, AFG2B, APC, ARID2, BORCS8, BRCA1, CDK13, CILK1, COL11A1, DENND5A, DONSON, DVL1, EBF3, GPC4, KDM4B, KDM6A, KMT2D, NAA10, NAA20, NOG, NSUN2, PAK3, RPS7, SC5D, STRADA,
THOC6, TMEM53, TOE1, TWIST2, VPS51, WDR26
